MEF2A (Homo sapiens): relations recorded in curated interaction databases

MEF2A interacts with ACTN4 (BioGRID) [PMID 16980305]; APEX1 (BioGRID) [PMID 28986522]; AR (IntAct/BioGRID) [PMID 33640491]; ASCL1 (BioGRID/HPRD) [PMID 8662987, 8900141]; ATF3 (IntAct/BioGRID) [PMID 25609649]; ATF7 (IntAct/BioGRID) [PMID 25609649]; CABIN1 (IntAct/BioGRID) [PMID 25609649]; CASP3 (HPRD) [PMID 11904443]; CASP7 (HPRD) [PMID 11904443]; CCDC15 (IntAct/BioGRID) [PMID 25609649]; CDK5 (HPRD) [PMID 12691662]; DDB1 (IntAct/BioGRID) [PMID 21988832]; DNMT3L (BioGRID) [PMID 24952347]; EP300 (BioGRID/HPRD) [PMID 12371907, 20590529]; ERBIN (BioGRID) [PMID 15123239]; GNB2 (BioGRID) [PMID 23326349]; GNG12 (BioGRID) [PMID 23326349]; H2BC1 (IntAct/BioGRID) [PMID 25609649]; H2BC10 (IntAct/BioGRID) [PMID 25609649]; H2BC4 (IntAct/BioGRID) [PMID 25609649]; H2BC6 (IntAct/BioGRID) [PMID 25609649]; H2BC7 (IntAct/BioGRID) [PMID 25609649]; H2BC8 (IntAct/BioGRID) [PMID 25609649]; H3-4 (IntAct/BioGRID) [PMID 25609649]; HAND1 (BioGRID) [PMID 16043483].
MEF2A interacts with HDAC1 (BioGRID) [PMID 20590529]; HDAC3 (BioGRID) [PMID 22308472]; HDAC4 (BIND/IntAct/BioGRID/HPRD) [PMID 10487761, 10748098, 11792813, 19389706, 32296183]; HDAC5 (IntAct/BioGRID/HPRD) [PMID 10748098, 12626519, 22308472, 25609649]; HDAC7 (BioGRID) [PMID 16956611, 16980305, 20590529, 22308472]; HDAC9 (BIND/BioGRID/HPRD) [PMID 10487761, 10748098, 10825153]; HIRA (IntAct/BioGRID) [PMID 25609649]; HNRNPA1 (BioGRID) [PMID 22446626]; HNRNPL (BioGRID) [PMID 28611215]; HSF2BP (IntAct/BioGRID) [PMID 32296183]; ITFG1 (BioGRID) [PMID 25437307]; ITGB1 (BioGRID) [PMID 25609649]; JUN (IntAct/BioGRID) [PMID 25609649]; JUND (IntAct/BioGRID) [PMID 25609649]; KLC3 (BioGRID) [PMID 33961781]; KLC4 (IntAct/BioGRID) [PMID 26496610]; MAPK14 (BioGRID/HPRD) [PMID 9858528, 10330143]; MAPK7 (IntAct/BioGRID/HPRD) [PMID 9753748, 26871637]; MAPKAPK3 (IntAct/BioGRID) [PMID 25609649]; MEF2B (IntAct/BioGRID) [PMID 25609649, 28514442, 33961781]; MEF2C (BIND/IntAct/BioGRID) [PMID 10835359, 25609649, 33961781]; MEF2D (IntAct/BioGRID/HPRD) [PMID 8798771, 20590529, 25609649, 33961781]; MEOX1 (IntAct/BioGRID) [PMID 26871637]; MYOD1 (HPRD) [PMID 9418854]; MYOG (BioGRID/HPRD) [PMID 1329097].
MEF2A interacts with NDUFB9 (IntAct/BioGRID) [PMID 21988832]; PHB2 (BioGRID/HPRD) [PMID 15173318]; PITX2 (IntAct) [PMID 15466416]; PKM (IntAct) [PMID 24606918]; PPP1CA (BioGRID) [PMID 29669786]; PRKCQ (IntAct) [PMID 20178747]; PTMA (IntAct/BioGRID) [PMID 35140242]; PTPN5 (BioGRID) [PMID 33961781]; REV3L (IntAct/BioGRID) [PMID 25609649]; SETX (IntAct/BioGRID) [PMID 25609649]; SH2B1 (IntAct/BioGRID) [PMID 25609649]; SMAD2 (BioGRID/HPRD) [PMID 11160896]; SMAD4 (HPRD) [PMID 11160896]; SOX2 (IntAct/BioGRID) [PMID 34732716, 35140242]; SP7 (IntAct/BioGRID) [PMID 35140242]; SUMO1 (IntAct/DIP/HPRD) [PMID 16484498, 17036045, 19684601]; SUMO2 (IntAct/DIP) [PMID 19684601]; TAF8 (BioGRID) [PMID 23326349]; TBP (BioGRID) [PMID 23326349]; TEAD1 (HPRD) [PMID 12061776]; THRA (BioGRID/HPRD) [PMID 12371907]; TP53BP1 (IntAct/BioGRID) [PMID 35140242]; TSR3 (IntAct/BioGRID) [PMID 28514442]; TTLL7 (IntAct/BioGRID) [PMID 25609649]; UBE2I (IntAct/DIP/BioGRID) [PMID 19684601].
MEF2A interacts with VGLL4 (BioGRID) [PMID 15140898]; XPO1 (BioGRID) [PMID 26673895]; XYLT1 (IntAct/BioGRID) [PMID 25609649]; ZCWPW1 (IntAct/BioGRID) [PMID 25609649]; ZNF420 (IntAct/BioGRID) [PMID 35140242].
MEF2A is in a complex with NR2F2 (CORUM) [PMID 26748576].